PD059244
Homo sapiens, Probes & Drugs

Targets (4):
- KDSD: biochemical pActivity 4.46
- PGD (phosphogluconate dehydrogenase): biochemical pActivity 6.8
- GND: biochemical pActivity 8.0
- RPIB: biochemical pActivity 4.24
